# ZNF267 (zinc finger protein 267)

Organism: Homo sapiens
Source: ChEA3 tissue library, pancreas
Content: genes co-expressed with the factor in samples of this tissue

Co-expressed genes (300):
USP3, VCPIP1, CDYL, MIER1, DCUN1D1, CEP85L, BZW1P2, USP15, CSNK1G3, LIN54, RELL1, WAPL, TBCEL, BRAP, CDC14A, FGFR1OP2, SDE2, ZNF644, CTDSPL2, SENP1, RLF, RAPGEF6, CRNKL1, ZNF57, BBOF1,
OPA1, TENT2, MOB1A, RNF169, SNIP1, YOD1, ZNF484, TBK1, CEP120, USP12, PRKD3, AGTPBP1, RAB8B, RBM27, STAT4, MTRF1L, ZNF845, CARNMT1, NRIP1, PTP4A2, MRPS31P4, MAN1A2, SMCHD1, SRFBP1, GCSAM,
GPBP1, BNIP2, RSBN1, TCP11L2, ZCCHC2, R3HCC1L, SGTB, BLTP3B, RP2, ZFAND4, GTF2B, DYRK1A, RAB39A, CDC42SE2, KBTBD8, IPMK, ZBTB44, ZNF624, RNF138, FAM117B, RIOK3, CLPX, ARMC8, NSUN3, SCAF8,
WDR20, ZCCHC7, DDX6, ZNF143, NACA, ZNF350, PARG, MAPK8, NUP54, TLK2, PIK3C3, ANKRD13C, OBI1, SSH2, FBXO30, SPAST, SP4, DENND4A, RABEP1, THAP12, LRRFIP2, ASB7, DDX59, RPL26, LRRC8B,
ZNF14, RP11-641D5.1, ATXN1, POLR2M, SNX2, ZBTB24, USP45, PHC3, AP4E1, MYNN, CEBPZ, ZFX, C1orf162, SENP6, FBXW7, KAT6A, COP1, PSME4, ZNF510, GPATCH11, STRN, CNOT6L, ZEB1, FOXN2, ZRANB1,
DDX20, RICTOR, SH3BP5, EPB41, MED13, SAMTOR, RNF141, ZNF75A, TET2, GABPA, XPO4, YY1AP1, ZNF451, ZBTB21, EPS15, HBS1L, NFATC3, RC3H1, ELK4, ELF1, ZFR, CCSAP, ERBIN, HOMER1, WTAP,
RP11-403I13.4, MCM9, FAM204A, RAB30, RPS6KB1, AC013264.1, AGGF1, USP25, ZNF256, MBD2, RC3H2, H2AC8, ZNF407, MAP2K4, UBR2, GAPVD1, MINDY3, OMA1, RASA2, RPS27, DNAJA2, STYX, RNF168, URI1, IPCEF1,
BACH2, SP3, XRN1, ACAP2, MARCHF7, BCL2A1, PPP2R5C, MIOS, CD160, HECA, MFAP1, CBLL1, STK17B, ETV3, NPAT, STAG1, YTHDC2, CEP192, ZNF564, PHF3, FAM76B, H2BC4, MKRN1, ZNF613, LYN,
MARCHF1, ABI1, OSBPL11, TMEM170B, ZNF507, FEM1C, ELF2, KLHL11, VRK2, RMND5A, RO60, WRN, STX11, H2AC20, ABRAXAS2, ZNF148, PTBP2, RP11-206L10.8, SMAP2, WDR43, AL356053.1, H2BC7, PIK3CA, PDE4D, OSBPL8,
MTM1, H3C11, ZNF79, DENND1B, IK, MORC3, H2AC21, WDR44, MBNL3, BCL2, RP11-717K11.2, JAK2, SNTG2, SETX, RASSF3, BRWD3, H4C13, NOL10, KLHL15, PDCD10, LCOR, FECH, RP11-154D9.1, ZC3H15, CD180,
MED13L, EFL1, RP11-849F2.7, ULK4, ATG3, AKAP10, UBE2Q2, TRAF3IP3, CRY1, ALMS1, GIMAP4, PHOSPHO1, BIRC2, NEK4, H2AC16, KDM4C, GPR65, MAP4K5, CD48, IKZF1, CSNK1G1, HMG20A, OXNAD1, CD52, EAF1,
RIT1, NRBF2, PNRC1, GIMAP7, PGGT1B, ZNF570, PPP6R3, PSMD6, FIP1L1, NKAPD1, ETAA1, SCYL2, L3MBTL3, BCL2L2-PABPN1, MAK16, TTC21B, HIPK3, PLEK, EPC2, ZXDA, CDC40, STRN3, MXD1, CLEC2B, SIN3A
